M13.17 Interferon
Homo sapiens, BloodGen3 blood transcription modules

Module aggregate: A28
Method: co-expression across 16 blood transcriptome conditions

Genes (31):
STAT2, SAMD9, TRIM21, IRF9, TDRD7, PSMB9, HS.489254, ADAR, SHISA5, IL37, IFITM1, CASP1, PARP9, DTX3L, TRAFD1, UBE2L6, SP110, TMEM140, RNF213, ZC3HAV1, ACTA2, ZNFX1, CHMP5, NT5C3A, PHF11,
SP100, GBP2, IFI16, NOD2, TAP1, LGALS9
